# minus-end-directed organelle transport along microtubule

Organism: Homo sapiens
Source: Gene Ontology annotations
Aspect: biological process
Evidence codes: IEA electronic annotation; IMP mutant phenotype; ISS sequence or structural similarity; TAS traceable author statement

The directed movement of an organelle towards the minus end of a microtubule, mediated by motor proteins. This process begins with the attachment of an organelle to a microtubule, and ends when the organelle reaches its final destination.

Genes annotated directly (4):
- RAB6A (RAB6A, member RAS oncogene family): involved in, TAS PMID:12447383
- BICD1 (BICD cargo adaptor 1): involved in, IMP PMID:12447383
- BICD2 (BICD cargo adaptor 2): involved in, ISS; IEA
- MREG (melanoregulin): involved in, IEA

Identifier: GO:0072385
Synonyms: microtubule minus-end-directed organelle localization
Parent terms: is a organelle transport along microtubule
